Organism: Saccharomyces cerevisiae S288C
Source: Saccharomyces Genome Database phenotype annotations

Genes whose perturbation gives this phenotype (1):
- TRR1 (thioredoxin-disulfide reductase TRR1): null, classical genetics, increased urmylation of Ahp1p that is reduced in t-BOOH treated cells PMID:32004955

Phenotype: protein/peptide modification: increased (tert-butyl hydroperoxide)
Parent terms: is a protein/peptide modification: increased
